# positive regulation of catalytic activity

Organism: Homo sapiens
Source: Harmonizome dataset GO Biological Process Annotations 2023
Set type: biological process
Association: gene-biological process associations from curated gene annotations
Measurement: association by literature curation

Any process that activates or increases the activity of an enzyme. (Gene Ontology, GO_0043085)

Genes (41):
APH1A, MSH2, STX4, BCAS3, ABL1, APOA1, XRCC5, FDX2, DAOA, FTMT, NOD2, ATP7A, MAPK8, YWHAB, SOD1, ABL2, MAPK3, POT1, IGF2, NHEJ1, MAPK14, PHACTR4, WRN, AZIN2, PSEN2,
PSENEN, FGFR4, FDX1, B3GAT3, FXN, MSH6, MSH3, CIB1, NCSTN, XRCC4, SLC5A3, CHTOP, MID1IP1, SSBP1, CAV1, PSEN1

Link: http://amigo.geneontology.org/amigo/term/GO_0043085
